# protein peptidyl-prolyl isomerization

Organism: Homo sapiens
Source: miEAA, miRPathDB GO Biological process mature

microRNAs (5):
hsa-miR-625-5p, hsa-miR-92b-3p, hsa-miR-92a-3p, hsa-miR-5003-5p, hsa-miR-140-5p
